Transcription factor: PPARD (peroxisome proliferator activated receptor delta)
Species: Homo sapiens
Database: ChEA3 tissue library, endocrine glands
Content: genes co-expressed with the factor in samples of this tissue

Co-expressed genes (300):
CNKSR1, RAB11B, RING1, SSH3, RAB25, CAMSAP3, JUP, PRSS8, DNAJB2, IGSF8, CAPN1, EMC10, CLDN7, SDF4, ZNF865, EPS8L1, ZMIZ2, RUSF1, RALY, LSR, SPINT2, AP1M2, CRIP2, HNRNPUL2, CHPF,
GGT7, SPRYD3, TLE5, AGAP3, RXRB, GNB2, CSNK1D, SACK1H, TMEM125, F8A1, EFEMP2, PRKCSH, ORMDL3, RHPN1, CLDN4, SCX, CAPNS1, ZBTB42, AGPAT1, FOXP4, DDAH2, GNL1, C3orf36, DYNC2I2, SLC38A10,
PPP1R14C, ZBTB4, XXCOS-LUCA11.5, ELMO3, PBX2, ARHGEF16, ARVCF, ABHD12, WFDC2, TMEM129, FBRS, SIGIRR, TTC9, SLC22A17, SART1, KRT18, STXBP2, LTBP3, PPIC, TEX261, CLDN3, DDR1, FBXL16, AKT1, ADGRL1,
MMP15, PRR14, HNRNPA0, TNFSF13, PPDPF, WDR6, RAB11FIP3, DCST2, DAP, ZNF575, GNAI2, TMEM9B, USF2, PHF1, TNK1, TMED9, GSDMD, PIP5K1C, FURIN, CLIC3, EPHB6, EVPL, TLE2, EPCAM, KDF1,
RBPMS, CYGB, HDAC7, MYH14, PLVAP, CRTC1, GTPBP6, ZER1, PYGO2, DUOXA1, GBA2, KRT8, GORASP1, LRRC75B, CDIPT, LPAR2, TMC4, GIT1, PRSS16, LRCH4, ACOX2, PFKL, SLC25A23, TMEM214, ERBB2,
MBD6, NKX2-1, PATZ1, EIF3C, CD81, BCAM, LBH, SH2B1, GIPC1, ABCA2, C1orf210, CENPB, TRAF4, SEPTIN8, NFKBIL1, RNF224, CCDC92, PGAP3, MAP3K11, PIGQ, NCSTN, DTX3, ATN1, SF1, S100A13,
GPR108, TMEM238, SH3GLB2, NKX2-8, ABHD14B, TOM1L2, ADGRG1, AC255361.1, MFSD6L, ODAD4, VANGL2, PXN, RNF187, PICK1, ESAM, KRTCAP3, F11R, VWA1, TXNDC11, NAALADL1, SUPT5H, KDELR1, TBCD, CHST1, RGL3,
KCNC3, ANXA9, CYTH2, SEMA3F, VPS16, C1QTNF5, TRIM26, VEGFC, CCNO, CORO1B, EFHD1, SLC39A7, TPRG1L, SLCO2A1, PTMS, CDC50B, ST14, RECQL5, SORBS3, AIP, SPINT1, PRR12, PPP1R11, CRB3, LHPP,
METRNL, AC072052.7, PERP, ZNF580, CDC42BPG, DGCR2, KCTD10, TEAD3, SSBP4, OR7E102P, FHIP2B, PEF1, ALKAL1, LTBP4, VSIG2, TRIM8, AC006449.1, AC006449.2, NHERF2, TDRP, CTSZ, NES, UBTF, MARCKSL1, ZBTB22,
FLOT2, TP53I11, PPP2R5B, FKBP8, CCHCR1, TMEM141, FBXW4, B3GNT9, HGSNAT, NAB2, TPT1, TSPAN1, B3GALT6, ST6GALNAC2, ZNF784, ZNF319, APMAP, ISLR, CSRP1, FBXO44, MXD4, GRIK5, LLGL2, CDK18, NOXA1,
ABCA3, TPD52, FUCA1, INPP5J, KRTDAP, OVOL2, CDS1, TMBIM1, COL16A1, DNASE2, SIX5, APH1A, STAT6, PDAP1, RETREG2, ATXN7L3, CNDP2, ZSCAN18, IER2, FSCN2, HOMER3, CTDNEP1, HIRA, CD248, ITM2B,
S100A1, PBXIP1, PTPA, GNAS, STK25, ECI1, CDK5RAP3, ZDHHC8, HNRNPH3, ECRG4, DLG3, NAP1L2, HDAC1, PDIA3, GPR27, PEX6, TAPBPL, RPL39P40, RAI1, KRT19, IGFBP4, NDFIP1, ZNF428, ANO7L1, ABHD17A
